autoimmune disease
Homo sapiens, Rat Genome Database disease ontology annotations

An immune system disease that is an overactive immune response of the body against substances and tissues normally present in the body resulting from an abnormal functioning of the immune system that results in the production of antibodies or T cell directed against the host tissues.

Identifier: DOID:417
Synonyms: autoimmune diseases; autoimmune hypersensitivity disease; hypersensitivity reaction type II disease
Parent terms: is a immune system disease
Child terms with annotated genes: autoimmune disease of endocrine system (333); autoimmune disease of exocrine system (72); autoimmune disease of gastrointestinal tract (314); autoimmune disease of musculoskeletal system (997); autoimmune disease of urogenital tract (54); autoimmune disease of blood (54); autoimmune disease of cardiovascular system (121); immunodeficiency 85 (1); immunodeficiency 87 (1); immunodeficiency 89 (1); infantile onset multisystem autoimmune disease (5); X-linked immunodeficiency with magnesium defect, Epstein-Barr virus infection, and neoplasia (1); IgG4-related disease (2); antisynthetase syndrome (2); VEXAS syndrome (1); autoimmune interstitial lung, joint, and kidney disease (2); PFAPA syndrome (1); CINCA syndrome (1); immune dysregulation-polyendocrinopathy-enteropathy-X-linked syndrome (2); membranous glomerulonephritis (31); Addison's disease (11); IgA glomerulonephritis (88); autoimmune disease of the nervous system (392); autoimmune lymphoproliferative syndrome (9); Diabetes Mellitus, Congenital Autoimmune (1); Multisystem Autoimmune Disease with Facial Dysmorphism (1); Anti-Neutrophil Cytoplasmic Antibody-Associated Vasculitis (34); Combined Immunodeficiency with Autoimmunity and Spondylometaphyseal Dysplasia (1); Experimental Autoimmune Uveitis (27); Alpha/Beta T-Cell Lymphopenia with Gamma/Delta T-Cell Expansion, Severe Cytomegalovirus Infection, and Autoimmunity (1); IMMUNE DYSREGULATION, AUTOIMMUNITY, AND AUTOINFLAMMATION (2); Spondyloenchondrodysplasia (1)
Further genes annotated only to more specific terms: 1537
Evidence codes: EXP inferred from experiment; IAGP association of genotype and phenotype; IDA direct assay; IEP expression pattern; ISO sequence orthology; ISS sequence or structural similarity

Genes annotated directly (64):
- AHNAK (AHNAK nucleoprotein): ISO PMID:11866458
- AICDA (activation induced cytidine deaminase): EXP from CTD PMID:21305519
- B2M (beta-2-microglobulin): EXP from CTD PMID:21793797; IEP PMID:17214095
- C1S (complement C1s): EXP from CTD PMID:11390518
- C4B (complement C4B (Chido/Rodgers blood group)): EXP from CTD PMID:20452682
- C9orf72 (C9orf72-SMCR8 complex subunit): ISS from MouseDO
- CASP8 (caspase 8): IEP PMID:17880769
- CCL4 (C-C motif chemokine ligand 4): IEP PMID:21169727
- CD200 (CD200 molecule): ISS from MouseDO
- CD28 (CD28 molecule): EXP from CTD PMID:15494542
- CD40LG (CD40 ligand): EXP from CTD PMID:15494542; ISO PMID:11535630; ISO PMID:21414847
- CENPA (centromere protein A): IDA PMID:10759786
- COL1A1 (collagen type I alpha 1 chain): EXP from CTD PMID:25055964
- COPA (coat protein complex I subunit alpha): EXP from CTD PMID:25894502
- CRYAA (crystallin alpha A): EXP from CTD PMID:21850155
- CRYBB2 (crystallin beta B2): EXP from CTD PMID:21850155
- CXCR3 (C-X-C motif chemokine receptor 3): EXP from CTD PMID:12517959
- DNMT1 (DNA methyltransferase 1): ISO PMID:23444399
- EGR1 (early growth response 1): EXP from CTD PMID:25055964
- F8 (coagulation factor VIII): EXP from CTD PMID:11886462
- FAS (Fas cell surface death receptor): EXP from CTD PMID:22536412
- FBL (fibrillarin rRNA 2'-O-methyltransferase): EXP from CTD PMID:19077085
- FCGR2B (Fc gamma receptor IIb): EXP from CTD PMID:10848805; ISO PMID:18390752
- FEN1 (flap structure-specific endonuclease 1): ISO PMID:17589521
- GPR132 (G protein-coupled receptor 132): ISS from MouseDO
- HARS1 (histidyl-tRNA synthetase 1): EXP from CTD PMID:23256773
- HCK (HCK proto-oncogene, Src family tyrosine kinase): EXP from CTD PMID:33617879
- HLA-DQA1 (major histocompatibility complex, class II, DQ alpha 1): IAGP PMID:21744463
- HLA-DQB1 (major histocompatibility complex, class II, DQ beta 1): IAGP PMID:19210322; IAGP PMID:21744463
- HLA-DRB1 (major histocompatibility complex, class II, DR beta 1): IAGP PMID:21744463 | susceptibility, IAGP PMID:16005081
- HMGCR (3-hydroxy-3-methylglutaryl-CoA reductase): EXP from CTD PMID:23953224
- HP (haptoglobin): EXP from CTD PMID:16597321
- HPX (hemopexin): EXP from CTD PMID:18641331
- HSPA9 (heat shock protein family A (Hsp70) member 9): EXP from CTD PMID:21850155
- IDH1 (isocitrate dehydrogenase (NADP(+)) 1): IAGP PMID:31121195
- IFNG (interferon gamma): EXP from CTD PMID:19077085
- IL17A (interleukin 17A): EXP from CTD PMID:21227906
- IL18R1 (interleukin 18 receptor 1): ISO PMID:15470078
- IL2RB (interleukin 2 receptor subunit beta): ISO PMID:12196288
- IL4 (interleukin 4): EXP from CTD PMID:19077085
- IL6 (interleukin 6): EXP from CTD PMID:19077085
- ITGB6 (integrin subunit beta 6): EXP from CTD PMID:25055964
- KRT19 (keratin 19): EXP from CTD PMID:25055964
- NOD2 (nucleotide binding oligomerization domain containing 2): IAGP PMID:20646002
- PARP1 (poly(ADP-ribose) polymerase 1): IAGP PMID:16026592
- PECAM1 (platelet and endothelial cell adhesion molecule 1): EXP from CTD PMID:10848805
- PF4 (platelet factor 4): EXP from CTD PMID:20162249
- PTPN22 (protein tyrosine phosphatase non-receptor type 22): EXP from CTD PMID:21341673; ISO PMID:23619366
- RAPSN (receptor associated protein of the synapse): EXP from CTD PMID:9668287
- RBP3 (retinol binding protein 3): EXP from CTD PMID:20007828
- RUNX1 (RUNX family transcription factor 1): ISO PMID:22551552
- SIAE (sialic acid acetylesterase): EXP from CTD; IAGP from ClinVar PMID:20555325; IAGP from ClinVar PMID:25741868; 1 more | susceptibility, IAGP from OMIM
- SIRT1 (sirtuin 1): EXP from CTD PMID:23993977
- SOD2 (superoxide dismutase 2): EXP from CTD PMID:21850155
- STAT3 (signal transducer and activator of transcription 3): EXP from CTD PMID:25038750
- STAT6 (signal transducer and activator of transcription 6): ISO PMID:22867713
- TG (thyroglobulin): EXP from CTD PMID:27869686
- TGFB2 (transforming growth factor beta 2): EXP from CTD PMID:25055964
- TIMP1 (TIMP metallopeptidase inhibitor 1): EXP from CTD PMID:25055964
- TNFAIP3 (TNF alpha induced protein 3): EXP from CTD PMID:24453940
- TNFRSF1A (TNF receptor superfamily member 1A): EXP from CTD PMID:21074606
- TNFRSF4 (TNF receptor superfamily member 4): EXP from CTD PMID:9766631
- TPO (thyroid peroxidase): EXP from CTD PMID:27869686
- TSSK1B (testis specific serine kinase 1B): ISO from CTD PMID:15140057
